Gene set: Mycobacterium Abscessus
Species: Homo sapiens
Database: Enrichr library Rare Diseases AutoRIF ARCHS4 Predictions
Set type: genes associated with a disease
Resource: https://amp.pharm.mssm.edu/geneshot/

Genes (200):
GRN, RIN3, TCIRG1, ACSL1, PIK3R5, CYTH1, CSF2RB, CD4, PLCB2, ADA2, IL17RA, IL6R, TNFRSF14, SLC43A2, C5AR1, HLA-A, ARHGAP27, NCKAP1L, MYD88, MAN2B1, TNFRSF1B, RHOG, RASSF5, IRF5, CTSS,
PSAP, CTDSP1, ELL, HK3, TFEB, RAPGEF1, CSK, FURIN, TNIP1, SIRPA, ADGRE2, UNC93B1, FMNL1, TNFAIP2, FCGRT, ABCD1, RELB, GNAI2, CTSH, TBXAS1, NINJ1, LILRA6, PPP1R18, PILRA, FGR,
TGFB1, TOM1, HCLS1, WAS, GMIP, TAP1, IFI30, SBNO2, NFKBIE, TLR2, ADAM8, AMPD3, HLA-B, IRF9, AOAH, ZC3H12A, VASP, SLC15A3, GRK2, TLR8, LRRC25, CD68, MGAT1, TPP1, CYBB,
GAK, CYP27A1, NPL, STAT6, AQP9, ARAP1, CHST15, PRKCD, TEP1, LILRB1, TMBIM1, ICAM1, TNFSF13, IL10RA, ITGAX, GPSM3, MAP2K3, TRIM25, PARP12, ALOX5, EHBP1L1, CREG1, PLEKHM2, SH3BP1, HCK,
EHD1, KLF13, HLA-DRB1, SPI1, C1QC, THEMIS2, PIK3AP1, RPS6KA1, FCER1G, MAPKAPK2, SMAP2, CYTH4, LILRB2, LILRB3, NFKB2, NCF2, SIGLEC1, MYO1G, MX2, CEBPB, CCR1, C3AR1, CD300LB, MYO9B, EFHD2,
NCF1C, NFAM1, TYROBP, MVP, KCNQ1, ELF4, EMILIN2, SIGLEC9, OGFR, ANXA11, ARHGAP4, CD14, LYN, VSIR, DHX58, TICAM1, PTPN6, BCL3, VAV1, CHMP4B, NCF1B, LITAF, CSF1R, PPM1M, RXRA,
TYMP, LAMP1, CD53, TMEM127, LAPTM5, FERMT3, WDR81, TNFRSF1A, APOBR, HLA-E, LCP1, ARRB2, CCR5, TYK2, RELT, NCF4, LRP10, ARHGAP30, CYBA, SQOR, IFNGR2, CTSZ, PARP10, RAB5C, LILRB4,
GRINA, PLEKHO1, GBP2, PLAUR, LGALS9, LSP1, STK40, PLBD1, OSCAR, NOD2, SECTM1, MYO1F, ISY1-RAB43, PTAFR, PLEKHO2, STX11, RNF19B, AP5B1, NADK, MPEG1, NUCB1, GAA, NCF1, ITGAM, STXBP2
